Transcription factor: ZNF506 (zinc finger protein 506)
Species: Homo sapiens
Database: ChEA3 tissue library, osteoblast
Content: genes co-expressed with the factor in samples of this tissue

Co-expressed genes (300):
SLC3A1, SACK1A, HYKK, EPPIN, ABHD1, TPH2, SLC28A2, TCF23, IKZF3, PPP5D1P, DSG3, CCDC122, ZNF774, GSTO2, DLEU1, AP4S1, FUT2, MYLK3, HCAR1, NIBAN3, CFAP251, SLFN12L, CTC-281F24.3, MYO1F, SCIMP,
SLC16A10, KLRD1, ZNF383, OLA1P3, TVP23C, MYO15A, ZNF101, ZNF891, ANKLE1, ARL17B, METTL8, CFAP221, MKRN9P, CCDC90B, GRAMD4P3, GPR82, ABHD12B, ACAP1, ITGAX, ZNF26, ZNF19, HMGB1P39, MCF2L2, RP11-169L17.3, RP11-111M22.2,
NOPCHAP1, AC007040.11, SIGLEC10, MTO1, PTPN7, ZNF850, IBA57, HNRNPA1P54, NCMAP, USHBP1, RBM47, NUGGC, LRMDA, IHO1, ZNF273, CCDC148, SLC14A2, LRG1, SLC11A1, TNFRSF9, CABP4, KIN, IGSF6, TOGARAM2, NME7,
CEP43, C12orf60, SUZ12P1, SIGLEC8, CEP70, ZBTB25, MEIOC, SPATA21, IYD, PNLIPRP1, ZNF382, CYP4F11, OPHN1, APOL4, CHRNA7, ZNF483, BNIP3P37, ZNF283, AC016712.1, CIMIP5, GDPGP1, CDC20B, ACSM2B, UPB1, MARVELD3,
CA14, MAS1, C2orf81, RNFT2, RP11-58E21.1, DRC8, CASP16P, ZNF430, TMPRSS4, ASB3, RPS6KA5, KLB, CCDC30, CFAP107, TCEANC2, MGAT4C, SLC34A2, SLC35E3, VWA5B1, ZNF835, PTPN2, RP11-356I18.1, GABRG3, KIR3DX1, MOGAT3,
HLA-DQA1, AP002962.1, SRGAP3, MAP3K13, KCNJ6, AL049794.1, UGT1A1, RP11-358L22.2, TMEM78, PON3, CYB5R4, PACRGL, FAM204A, TVP23A, ORC4, FAM228B, LRRC69, XKR4, DNAAF1, GBP4, ZNF208, PCDHB1, IZUMO1, WDPCP, CYP4F8,
H2BC26, REL, SSTR2, RPAP2, MORN3, SPIB, ATXN3, CYB5R5, VIL1, RGS9, SLC6A20, PDE6A, XKR9, ZNF675, ZNF519, NSG1, AMN1, LRTOMT, LIN28A, SLC25A45, TMEM45B, H2AC11, RPS6P20, TTYH1, NDUFV3,
CYP1A2, ALG14, ZC3H8, PRB1, CFAP92, MEFV, GAB2, INMT, CNDP1, RP11-617J18.1, NPFFR1, ZBTB8B, ZNF766, NECTIN4-AS1, POU2AF1, GUSBP3, HLA-V, MTURN, RP11-362F19.2, MACC1, KBTBD12, KIAA2012, RP11-849H4.2, ZNF665, SAG,
RPL21P122, CTC-543D15.1, TSLIG3C, SLC9A4, FRK, IGHVII-30-43, RHBG, NET1, ZNF429, ANKRD62, RDH16, TRAPPC2, ADGRF1, HELB, MPV17L, SH2D3A, CSF2RA, PSMG4, REDIC1, STK33, LDHBP1, CCDC125, H4C14, HTN3, RP11-10O17.1,
ZNF354B, MTRFR, TASL, ZKSCAN3, PTGR2, PRSS27, PCDH11X, RIC3, IGHVII-20-3, TMEM116, H2BC11, LAIR1, AKR1B15, DPY19L2P2, RP11-153M7.3, MYO3B, GALR1, CTB-159G17.3, CACNG8, CTB-134H23.3, CDH12, ATP9B, NDUFAF6, C4BPB, RP11-2I17.1,
TMEM40, SLC27A5, NUBPL, MS4A10, MRPL42, HINT3, WDR74, PGPEP1, NRSN1, MTFMT, SIDT1, FAM153A, AL023806.1, CTCFL, WDR43, AGBL1, LCK, AC110926.4, H2AC8, NCKAP1L, TEX9, XPNPEP3, EFCAB11, FBXO48, ACKR2,
CEACAM22P, MTHFD2L, RP11-467J12.4, TAF8, OR1X1P, NWD1, ACSL6, AP005901.1, CCR4, DUSP28, ADIPOQ, AK9, GUSBP2, YBX1P7, IGHG1, FAM221A, MTPAP, RP11-124L9.2, SLC24A4, ADGRG2, HYAL4, PCBD2, EPB41L4A, ALOX12P2, MYT1L
